pyrimidine nucleobase catabolic process
Bos taurus, Gene Ontology annotations

The chemical reactions and pathways resulting in the breakdown of pyrimidine nucleobases, 1,3-diazine, organic nitrogenous bases.

Identifier: GO:0006208
Synonyms: pyrimidine base breakdown; pyrimidine base catabolic process; pyrimidine base catabolism; pyrimidine base degradation
Parent terms: is a pyrimidine nucleobase metabolic process; is a nucleobase catabolic process; is a pyrimidine-containing compound catabolic process
Child terms with annotated genes: thymine catabolic process (2); uracil catabolic process (1)
Aspect: biological process
Evidence codes: IBA biological aspect of ancestor; IEA electronic annotation

Genes annotated directly (1):
- DPYD (dihydropyrimidine dehydrogenase): involved in, IEA

Shown not to apply (1):
- DPYSL2 (dihydropyrimidinase like 2): involved in, IBA

Further genes annotated to more specific terms (1):
ALDH6A1
